# 17284527-TableS4

Organism: Homo sapiens
Source: Harmonizome dataset GeneSigDB Published Gene Signatures
Set type: PubMedID
Association: gene-PubMedID associations by PubMedID of publication reporting gene signature
Measurement: association by data aggregation

Genes (170):
SLC39A13, TBX19, NAGA, EMC7, DUSP16, SPIN2A, SNORD58A, OXER1, USP47, GSDMB, UTS2R, SEC61A1, HIVEP2, PPP2R5C, FYN, MS4A1, CRNDE, TMEM80, TTC39C, LRRC4, PSIP1, SLAIN2, MCUB, TMEM105, PHF20L1,
THAP8, PRPH, LMNA, KPNA5, CERCAM, MGST3, ADD2, TMED9, GJD2, ZMYM5, RNF44, RBM39, UBL4B, RELCH, CCR6, RPS6KC1, TTC8, IGF2BP3, SELL, TLX1NB, LCK, SBDS, PNISR, OFD1, SMARCC1,
LKAAEAR1, ARHGAP15, TMEM131L, ANAPC16, PPWD1, EVI2A, SNORA21, KMT2E, SENP6, FUBP1, MADCAM1, CSRP1, TAPT1, WDFY3, LINS1, ZNF674, SCML4, DGKA, PRR35, MFN1, RUFY1, IL16, DNPEP, USP9X, BTG1,
AGPAT5, RHOD, TGM6, ZSCAN30, RPL22, PIK3IP1, TBC1D8, GNG2, LTB, CYTIP, GLMN, KANK2, RAB35, CD69, PRKCQ, NR1D2, KLK4, CDS1, POM121L12, ARHGEF6, NANS, PPP1R2, OR7E104P, HECA, BCKDK,
PAX8, ARF1, TASOR2, G6PC3, BACH2, CCND3, BPNT2, CGGBP1, MCUR1, KIF1B, MBNL1, BATF3, DMWD, TMEM120B, CD52, ZFP36L2, AFF3, DEF6, UTP3, IFI27L1, CYSRT1, GATA1, CNOT6L, WAC, PRKACB,
EMB, MBD1, GVINP1, PABPC1, NSUN6, ARID1B, SEPTIN1, TJP2, CD28, ATM, PRELP, LNPEP, SLC38A1, PDPK1, ABLIM1, COQ7, CDH22, IL24, KLF12, NFATC3, WHAMM, SLC35F6, IPCEF1, ATP2A3, RNPC3,
PDCD4, ATG13, DAP, SESN3, ADD3, ADORA2B, TBC1D16, ZNF407, ITK, SMCHD1, BTAF1, SEPTIN8, BCORL1, FNIP1, FOXP1, PPM1F, ANXA5, FCMR, NUTM1, RICTOR

Study: PMID:17284527
Link: http://genesigdb.org/genesigdb/signaturedetail.jsp?signatureId=17284527-TableS4
